Organism: Homo sapiens
Source: GenCC gene-disease validity submissions

Genes (4):
- SCN1A (sodium voltage-gated channel alpha subunit 1): moderate (autosomal dominant, Franklin by Genoox) PMID:32928894
- MYH3 (myosin heavy chain 3): strong (autosomal dominant, PanelApp Australia) PMID:18695058 PMID:21531865
- MYBPC1 (myosin binding protein C1): strong (autosomal recessive, PanelApp Australia) PMID:20045868 PMID:22610851
- TNNI1 (troponin I1, slow skeletal type): moderate (autosomal dominant, PanelApp Australia) PMID:34934811

Disease: arthrogryposis
Identifier: MONDO:0008779
